# FGD5-AS1

Organism: Homo sapiens
Source: miEAA, NPInter mature

microRNAs (154):
hsa-miR-4770 hsa-miR-371a-3p hsa-miR-520d-5p hsa-miR-143-3p hsa-miR-140-3p hsa-miR-33b-3p hsa-miR-28-3p hsa-miR-136-3p hsa-miR-219a-5p hsa-miR-543 hsa-miR-1306-3p hsa-miR-34c-5p hsa-miR-520e-3p hsa-miR-299-3p hsa-miR-3139 hsa-miR-186-3p hsa-miR-1251-5p hsa-miR-195-3p hsa-miR-302b-3p hsa-miR-3167 hsa-miR-454-3p hsa-miR-330-3p hsa-miR-208b-3p hsa-miR-495-3p hsa-miR-449a
hsa-miR-1197 hsa-miR-147b-3p hsa-miR-154-3p hsa-miR-19b-1-5p hsa-miR-300 hsa-miR-141-3p hsa-miR-34a-3p hsa-miR-892c-3p hsa-miR-4306 hsa-miR-146a-3p hsa-miR-212-5p hsa-miR-409-5p hsa-miR-224-5p hsa-miR-379-3p hsa-miR-7-2-3p hsa-miR-31-5p hsa-miR-449b-3p hsa-miR-320b hsa-miR-410-3p hsa-miR-184 hsa-miR-381-3p hsa-miR-133b hsa-miR-16-1-3p hsa-miR-29a-5p hsa-miR-491-3p
hsa-miR-132-3p hsa-miR-486-3p hsa-miR-4458 hsa-miR-433-3p hsa-miR-494-3p hsa-miR-708-3p hsa-miR-615-3p hsa-miR-296-3p hsa-miR-33a-3p hsa-miR-138-2-3p hsa-miR-223-3p hsa-miR-185-3p hsa-miR-4295 hsa-miR-196b-3p hsa-miR-376c-3p hsa-miR-500b-5p hsa-miR-376b-3p hsa-miR-329-3p hsa-miR-301b-3p hsa-miR-520b-3p hsa-miR-4429 hsa-miR-4676-3p hsa-miR-302e hsa-miR-423-5p hsa-miR-4500
hsa-miR-520a-5p hsa-miR-431-5p hsa-miR-106b-3p hsa-miR-363-5p hsa-miR-365b-3p hsa-miR-670-5p hsa-miR-7153-5p hsa-miR-526b-3p hsa-miR-3118 hsa-miR-519d-3p hsa-miR-520c-3p hsa-miR-151b hsa-miR-3064-3p hsa-miR-370-3p hsa-miR-6088 hsa-miR-130b-3p hsa-miR-106a-3p hsa-miR-103a-2-5p hsa-miR-455-3p hsa-miR-382-5p hsa-miR-320c hsa-miR-302d-3p hsa-miR-424-5p hsa-miR-590-3p hsa-miR-217-5p
hsa-miR-497-3p hsa-miR-493-5p hsa-miR-489-3p hsa-miR-335-3p hsa-miR-214-5p hsa-miR-665 hsa-miR-22-3p hsa-miR-320d hsa-miR-488-3p hsa-miR-373-3p hsa-miR-5688 hsa-miR-192-3p hsa-miR-365a-3p hsa-miR-4735-5p hsa-miR-372-3p hsa-miR-323a-3p hsa-miR-151a-3p hsa-miR-744-3p hsa-miR-208a-3p hsa-miR-200a-5p hsa-miR-499a-3p hsa-miR-93-3p hsa-miR-302a-3p hsa-miR-18a-3p hsa-miR-6835-3p
hsa-miR-301a-3p hsa-miR-205-5p hsa-miR-129-5p hsa-miR-452-3p hsa-miR-130a-3p hsa-miR-142-3p hsa-miR-146b-5p hsa-miR-20b-3p hsa-miR-362-5p hsa-miR-485-3p hsa-miR-876-5p hsa-miR-144-3p hsa-miR-5590-3p hsa-miR-6884-5p hsa-miR-520f-3p hsa-miR-215-5p hsa-miR-221-3p hsa-miR-450a-1-3p hsa-miR-216a-3p hsa-miR-21-3p hsa-miR-9-5p hsa-miR-326 hsa-miR-15b-5p hsa-miR-340-5p hsa-miR-129-2-3p
hsa-miR-202-3p hsa-miR-27b-3p hsa-miR-3666 hsa-miR-3184-3p
